Organism: Rattus norvegicus
Source: Gene Ontology annotations
Aspect: molecular function
Evidence codes: IBA biological aspect of ancestor; IDA direct assay; IEA electronic annotation; IMP mutant phenotype; ISO sequence orthology; ISS sequence or structural similarity

Genes annotated directly (14):
- Acp5 (acid phosphatase 5, tartrate resistant): enables, ISS; IBA; ISO
- Alkbh3 (alkB homolog 3, alpha-ketoglutarate-dependent dioxygenase): enables, ISS; IEA; ISO
- Cdo1 (cysteine dioxygenase type 1): enables, IDA PMID:16611641; IBA; IEA; ISO
- Egln1 (egl-9 family hypoxia-inducible factor 1): enables, ISS; IBA; ISO
- Egln2 (egl-9 family hypoxia-inducible factor 2): enables, ISS; IBA; ISO
- Fth1 (ferritin heavy chain 1): enables, IBA; ISO
- Fto (FTO, alpha-ketoglutarate dependent dioxygenase): enables, ISS; ISO
- Fxn (frataxin): enables, IBA; ISO
- Nt5e (5' nucleotidase, ecto): enables, IDA PMID:11935367
- Plod1 (procollagen-lysine, 2-oxoglutarate 5-dioxygenase 1): enables, IMP PMID:11714250
- Tet2 (tet methylcytosine dioxygenase 2): enables, ISO
- Tf (transferrin): enables, ISO
- Th (tyrosine hydroxylase): enables, IDA PMID:16475826; IDA PMID:19489646
- Urod (uroporphyrinogen decarboxylase): enables, IDA PMID:515872

Genes annotated directly: enables, IBA (20):
- 4933416E14Rikl (RIKEN cDNA 4933416E14 gene like)
- Egln3 (egl-9 family hypoxia-inducible factor 3)
- ENSRNOG00000065765
- Fth1l1 (ferritin heavy chain 1 like 1)
- Fthl17a (ferritin, heavy polypeptide-like 17, member A)
- Fthl17b (ferritin, heavy polypeptide-like 17, member B)
- Fthl17cl1 (ferritin, heavy polypeptide-like 17, member C like 1)
- Fthl17fl (ferritin, heavy polypeptide-like 17, member F like)
- Ftl1 (ferritin light chain 1)
- Ftl1l1 (ferritin light chain 1 like 1)
- Ftl1l2 (ferritin light chain 1 like 2)
- Ftl1l5 (ferritin light chain 1 like 5)
- Ftl1l7 (ferritin light chain 1 like 7)
- Ftmt (ferritin mitochondrial)
- LOC100360087 (ferritin light chain 1-like)
- LOC100362384 (ferritin light chain 1-like)
- LOC108352322 (ferritin heavy chain-like)
- LOC120099305 (ferritin heavy chain-like)
- LOC120102993 (ferritin light chain 1-like)
- RGD1560203 (similar to ferritin heavy polypeptide-like 17)

Genes annotated directly: enables, IBA; IEA; ISO (4):
- Dnajc24 (DnaJ heat shock protein family (Hsp40) member C24)
- Alkbh2 (alkB homolog 2, alpha-ketoglutarate-dependent dioxygenase)
- Iscu (iron-sulfur cluster assembly enzyme)
- Alkbh1 (alkB homolog 1, histone H2A dioxygenase)

Genes annotated directly: enables, IEA; ISO (4):
Phyh, Snca, Haao, Hif1an

GO term: ferrous iron binding
Binding to a ferrous iron ion, Fe(II).
Identifier: GO:0008198
Parent terms: is a iron ion binding
